Organism: Saccharomyces cerevisiae S288C
Source: Saccharomyces Genome Database phenotype annotations

Genes whose perturbation gives this phenotype (31):
- UIP4 (Uip4p): null, classical genetics, log, reduced levels of phosphatidylethanolamine, a membrane lipid, in the null mutant in logarithmic phas PMID:41757620
- ISC1 (inositol phosphosphingolipid phospholipase): null, classical genetics, significant decrease in the levels of phosphatidylethanolamine in mitochondrial membranes relative t PMID:36377885
- HMG1 (hydroxymethylglutaryl-CoA reductase (NADPH) HMG1): overexpression, classical genetics, reduction in the proportion of phosphatidylethanolamine, a membrane phospholipid PMID:37154843
- ATG15 (triglyceride lipase ATG15): overexpression, classical genetics PMID:27543826
- CHO1 (CDP-diacylglycerol-serine O-phosphatidyltransferase): null, classical genetics, reduction in the cellular levels of phosphatidylethanolamine PMID:41474610
- PGC1 (phosphatidylglycerol phospholipase): null, classical genetics, lower levels of phosphatidylcholine in mitochondrial membranes relative to wt cells PMID:36377885
- MDM35 (Mdm35p): null, classical genetics, decreased in mitochondria PMID:19221197
- ORM2 (sphingolipid homeostasis protein ORM2): null, classical genetics, slight decrease in the levels of phosphatidylethanolamine relative to wt PMID:36719521
- HER2 (glutamyl-tRNA(Gln) amidotransferase subunit HER2): null, classical genetics, decreased in mitochondria PMID:19221197
- MMM1 (ERMES complex subunit MMM1): null, classical genetics, decreased in mitochondria PMID:19221197
- POR1 (porin POR1): null, classical genetics, phosphatidylserine, significant reduction in the rate of conversion of exogenously supplied phosphatidylserine to phosph PMID:38065946
- COX6 (cytochrome c oxidase subunit VI): null, classical genetics, decreased in mitochondria PMID:19221197
- SYM1 (ethanol metabolism protein): null, classical genetics, D-glucose (0.1%) | ethanol (2%), ~40% decrease in mitochondrial membrane phosphatidylethanolamine levels; restored by treatment with  PMID:36791826
- AFG3 (AAA family ATPase AFG3): null, classical genetics, decreased in mitochondria PMID:19221197
- MDM10 (Mdm10p): null, classical genetics, decreased in mitochondria PMID:19221197
- CDC4 (SCF ubiquitin ligase complex subunit CDC4): conditional, classical genetics, G1 arrest PMID:6337878
- PSD1 (phosphatidylserine decarboxylase 1): null, classical genetics PMID:17976194; null, classical genetics, decreased in mitochondria PMID:19221197; null, classical genetics, cellular and mitochondrial levels decreased PMID:27226479
- UPS2 (Ups2p): null, classical genetics, observed in mitochondria PMID:19221197; null, classical genetics PMID:19506038; null, classical genetics PMID:22403410; 1 more
- ICT1 (lysophosphatidic acid acyltransferase ICT1): null, classical genetics, hydrogen peroxide (4mM), decrease in the membrane content of phosphatidylethanolamine relative to wt in cells treated with H2 PMID:35094287
- FSH1 (putative serine hydrolase): overexpression, classical genetics, significant reduction in the levels of phosphatidylethanolamine PMID:32920715
- ZRT1 (high-affinity Zn(2+) transporter ZRT1): null, classical genetics, reduction in PE levels by 38%, while levels are elevated in wt cells after cadmium treatment PMID:26999708
- UPS1 (Ups1p): null, classical genetics, significant decrease in the levels of phosphatidylethanolamine levels in whole cells of the null mut PMID:33497623
- NDC1 (Ndc1p): overexpression, classical genetics, reduction in the proportion of phosphatidylethanolamine, a membrane phospholipid PMID:37154843
- MDM31 (Mdm31p): null, classical genetics, decreased in mitochondria PMID:19221197
- ICE2 (Ice2p): null, classical genetics PMID:34617598
- CDC7 (serine/threonine protein kinase CDC7): conditional, classical genetics, G1 arrest PMID:6337878
- GEP5 (Gep5p): null, classical genetics, decreased in mitochondria PMID:19221197
- OXA1 (membrane insertase OXA1): null, classical genetics PMID:17976194
- YME1 (i-AAA protease YME1): null, classical genetics PMID:17976194
- YTA12 (m-AAA protease subunit YTA12): null, classical genetics, decreased in mitochondria PMID:19221197
- MEU1 (S-methyl-5-thioadenosine phosphorylase): null, classical genetics, significant decrease in the total phosphatidylethanolamine levels PMID:37301365

Phenotype: chemical compound accumulation: decreased (phosphatidylethanolamine)
Parent terms: is a chemical compound accumulation: decreased
